Gene list: PMC3030591__F7
Species: Homo sapiens
Database: Harmonizome dataset PFOCR Pathway Figure Associations 2023
Description: Comparative Transcriptomic Analysis of Uveal Melanoma and Normal Uveal Melanocyte (Pathway Figure Optical Character Recognition, )
Study: PMC3030591
Link: https://pfocr.wikipathways.org/figures/PMC3030591__F7.html
Set type: pathway

Genes (11):
- ATM (ATM serine/threonine kinase)
- ATR (ATR checkpoint kinase)
- BID (BH3 interacting domain death agonist)
- CASP3 (caspase 3)
- CDK2 (cyclin dependent kinase 2)
- FAS (Fas cell surface death receptor)
- GEM (GTP binding protein overexpressed in skeletal muscle)
- MET (MET proto-oncogene, receptor tyrosine kinase)
- PIGS (phosphatidylinositol glycan anchor biosynthesis class S)
- PRY (PTPN13 like Y-linked)
- PTEN (phosphatase and tensin homolog)
